negative regulation of calcium ion transport (GO:0051926)
Rattus norvegicus, miEAA, GO Annotations indirect mature

microRNAs (1):
rno-miR-221-5p
